microRNA set: FLNA
Species: Homo sapiens
Database: miEAA, NPInter precursor

microRNAs (2):
- hsa-mir-107
- hsa-mir-222
